# cytosine C-5 DNA demethylase activity

Organism: Gallus gallus
Source: Gene Ontology annotations
Aspect: molecular function
Evidence codes: IBA biological aspect of ancestor; IEA electronic annotation

Catalysis of the reaction: methyl-dCpdG DNA + H2O = dCpdG DNA + methanol. This reaction is the hydrolytic removal of the methyl group on the 5 position of cytosine in DNA.

Genes annotated directly (1):
- ALKBH2 (alkB homolog 2, alpha-ketoglutarate dependent dioxygenase): enables, IBA; IEA

Identifier: GO:0051747
Synonyms: DNA methyltransferase activity acting on cytosine C-5
Parent terms: is a hydrolase activity; is a DNA demethylase activity
